# MARK3 (microtubule affinity regulating kinase 3)

Organism: Homo sapiens
Source: KEA3, ARCHS4.coexp library
Content: genes co-expressed with the kinase across public RNA-seq samples

Co-expressed genes (300):
ABCB10, ABCB9, ABCC5, ACAP2, ACSL6, ADAM32, ADAMTSL3, ADGRE2, ADIPOR1, AFF4, AGO3, AHSP, AKAP13, ALAS2, ANK1, ANKHD1, ANKLE1, ANKLE2, ANKRD36, ANKRD36BP2, ARHGAP21, ARHGAP26, ARHGEF12, ARID1B, ARIH1,
ASAP1, ASH1L, ASTN2, ATG2B, ATM, ATP9B, ATXN7, B4GALNT2, BAZ1A, BLOC1S6, BLTP1, BMP2K, BNIP3L, BOD1L1, BRD10, BRWD3, C2CD3, CAPRIN2, CCDC122, CCDC125, CCDC144A, CCDC144CP, CCDC88A, CEP350, CFLAR,
CHD2, CLIP1, CPEB4, CR1, CREBBP, CUL3, DCAF12, DDHD1, DDI2, DDX17, DDX60L, DENND4A, DENND5A, DICER1, DMTN, DMXL2, DOCK8, DST, EHMT1, EP300, EPB41, EPB42, EPC1, ERBIN, ERC1,
ERFE, ERMAP, FAM228B, FBXO15, FBXO7, FBXO9, FECH, FLACC1, FOXO3, FRK, FRYL, FSIP2, GAB1, GOLGB1, GPCPD1, GSK3B, GSPT1, GTPBP2, GYPA, GYPC, HBB, HBD, HECTD4, HELB, HELZ,
HEMGN, HERC1, HIPK1, ING5, INKA2, INTU, JAK2, JMJD1C, KAT2B, KAT6A, KDM4B, KDM7A, KEL, KIAA0232, KIAA1328, KIDINS220, KIF13A, KIF1B, KMT2A, KMT2C, LRP5L, LRRFIP1, LRRK2, LYST, MACF1,
MAN1A2, MAN2A2, MAP3K5, MAP4K4, MAP4K5, MARCHF8, MARF1, MBD5, MBOAT2, MECP2, MED13, MED13L, MEFV, MICAL3, MIMS2, MIPOL1, MKRN1, MORC3, MPP1, MPV17L, MTMR3, MXD1, MXI1, N4BP2L2, NAIP,
NATD1, NCOA1, NCOA6, NEDD4, NFAT5, NIBAN1, NIN, NIPBL, NKTR, NLRP1, NLRP12, NPIPA1, ODF2L, OR2W3, OSBP2, PCM1, PCNX1, PCSK7, PEAK1, PHF12, PHF21A, PICALM, PLEKHM1, PLEKHM1P1, POLR2J3,
PPM1A, PRDM2, PSME4, PTPRJ, RABGAP1, RALGAPA1, RANBP10, RAPGEF2, RB1CC1, RBM25, RBM33, RBM38, RBM5, REL, REV3L, RICTOR, RILPL1, RIOK3, RNF10, RNF115, RNF149, RNF169, ROCK1, RPAP2, SBF2,
SETD2, SETD5, SFPQ, SFSWAP, SFT2D2, SIAH2, SIK3, SLC12A6, SLC25A37, SLC4A1, SLFN12L, SLFN14, SLMAP, SMCHD1, SMG1, SMG1P1, SMG1P3, SNCA, SOS2, SPAG9, SPEN, SPG11, SPTA1, SPTB, SRRM2,
SSH2, STK11, STRADB, STX16, SULT1B1, SYNE1, SYNE2, SYTL2, SZT2, TAB3, TAF1, TAL1, TANC2, TAOK1, TBCEL, TCP11L2, TECPR2, TENT5C, TET2, TIGD1, TLCD4, TLK2, TMCC2, TMEM154, TMEM212,
TMEM65, TNRC6A, TOGARAM1, TRAK2, TRAPPC12, TRIM10, TRIM33, TRIM58, TRIP12, TSPO2, TUT7, UBE2H, UBN2, UBR2, UBR3, UBR4, UBR5, UHRF2, USP12, USP15, USP24, USP32, USP34, VPS13B, VPS13C,
VPS13D, WDFY3, WDPCP, WDR26, WNK1, WTIP, XK, XPO7, XRN1, YBX3, YOD1, ZBTB37, ZEB2, ZFYVE26, ZNF280D, ZNF37A, ZNF37BP, ZNF431, ZNF471, ZNF609, ZNF746, ZNF8, ZSCAN30, ZSWIM5, ZSWIM6
